Organism: Homo sapiens
Source: Harmonizome dataset GeneRIF Biological Term Annotations
Set type: biological term
Association: gene-biological term associations from literature-supported statements describing functions of genes
Measurement: association by literature curation

Genes (61):
ADIPOR1 ADIPOR2 AHCY ANXA1 C4B C4BPA CAV1 CCL2 CCR4 CD14 CD200 CD200R1 CD209 CD28 CD33 CD4 CD40LG CTLA4 CX3CR1 ENTPD1 FAS FGFR1 FOXP3 FURIN FUT4
GPR68 HLA-DRB1 HLA-G ICAM1 ICOSLG IDO1 IFNG IL10 IL27 IL2RA IL33R IL9 IRAK3 ITGAM KMO LGALS1 LIF LIPA MIA MTHFR MTOR NOD2 NT5E PRKAA1 RAF1
RELA RPS6KB1 S1PR1 SGPL1 TGFB1 TNF TNFRSF6B TNFRSF8 TNFSF9 VCAM1 WT1

Set: immunosuppression
